Organism: Nakaseomyces glabratus CBS 138
Source: Gene Ontology annotations
Aspect: molecular function
Evidence codes: IEA electronic annotation

Genes annotated directly (2):
- CAGL0A02904g: enables, IEA
- CTS1 (chitinase): enables, IEA

GO term: chitin binding
Binding to chitin, a linear polysaccharide consisting of beta-(1->4)-linked N-acetyl-D-glucosamine residues.
Identifier: GO:0008061
Parent terms: is a carbohydrate derivative binding
